glycerol-3-phosphate O-acyltransferase activity
Sus scrofa, Gene Ontology annotations

Catalysis of the reaction: an acyl-CoA + sn-glycerol 3-phosphate = a 1-acyl-sn-glycero-3-phosphate + CoA.

Identifier: GO:0004366
Parent terms: is a acyltransferase activity, transferring groups other than amino-acyl groups
Aspect: molecular function
Evidence codes: IBA biological aspect of ancestor; IEA electronic annotation; ISS sequence or structural similarity

Genes annotated directly (5):
- GPAT4 (glycerol-3-phosphate acyltransferase 4): enables, IEA
- GPAM (glycerol-3-phosphate acyltransferase, mitochondrial): enables, IEA; ISS; IBA
- LOC100524431 (glycerol-3-phosphate acyltransferase 2, mitochondrial): enables, IBA
- GPAT3 (glycerol-3-phosphate acyltransferase 3): enables, IEA
- F1SU50: enables, IBA
